Cell type: Follicular B cell, Undefined
Species: Homo sapiens
Database: CellMarker 2.0
Cell Ontology: CL:0000843
Tissue: Undefined
Condition: normal

Marker genes (24):
- PAX5 (paired box 5): company (PMID )
- CD86 (CD86 molecule): company (PMID )
- FOXO1 (forkhead box O1): company (PMID )
- CD22 (CD22 molecule): company (PMID )
- MS4A1 (membrane spanning 4-domains A1): reported as CD20; company (PMID )
- PTPRC (protein tyrosine phosphatase receptor type C): reported as B220; company (PMID )
- IL21R (interleukin 21 receptor): reported as CD360; company (PMID )
- ICOSLG (inducible T cell costimulator ligand): reported as CD275; company (PMID )
- CD69 (CD69 molecule): company (PMID )
- CD40 (CD40 molecule): company (PMID )
- TNFRSF9 (TNF receptor superfamily member 9): reported as CD137; company (PMID )
- BCL6 (BCL6 transcription repressor): company (PMID )
- IgD: company (PMID )
- PDCD1 (programmed cell death 1): reported as CD279; company (PMID )
- IKZF1 (IKAROS family zinc finger 1): reported as IKAROS; company (PMID )
- HLA-DR: company (PMID )
- CD81 (CD81 molecule): company (PMID )
- EBF1 (EBF transcription factor 1): company (PMID )
- CD80 (CD80 molecule): company (PMID )
- CR2 (complement C3d receptor 2): reported as CD21; company (PMID )
- CD40LG (CD40 ligand): company (PMID )
- FCER2 (Fc epsilon receptor II): reported as CD23; company (PMID )
- CD27 (CD27 molecule): company (PMID )
- CD24 (CD24 molecule): company (PMID )
